Organism: Homo sapiens
Source: Enrichr library PFOCR Pathways 2023
Set type: genes read from a pathway figure of a published paper
Resource: https://pfocr.wikipathways.org/

Genes (10):
BAD, CASP9, GAB1, GRB2, MTOR, PDK1, RHEB, SHC1, TSC1, TSC2

Gene set: PMC5640981 F3
Study: PMC5640981
